Organism: Rattus norvegicus
Source: Rat Genome Database disease ontology annotations
Evidence codes: IDA direct assay; IEP expression pattern; IMP mutant phenotype; ISO sequence orthology

Genes annotated directly (30):
- Ager (advanced glycosylation end product-specific receptor): IEP PMID:23078219
- Agtr1a (angiotensin II receptor, type 1a): IEP PMID:24814703
- Agtr1b (angiotensin II receptor, type 1b): IEP PMID:24814703
- Akt1 (AKT serine/threonine kinase 1): treatment, IEP PMID:30221701
- App (amyloid beta precursor protein): IEP PMID:35317728; ISO PMID:35317728 | treatment, IEP PMID:30221701; IEP PMID:33574912
- Bace1 (beta-secretase 1): treatment, IEP PMID:33574912; IMP PMID:30221701
- Bax (BCL2 associated X, apoptosis regulator): treatment, IEP PMID:33574912
- Bcl2 (BCL2, apoptosis regulator): treatment, IEP PMID:33574912
- Bdnf (brain-derived neurotrophic factor): treatment, IEP PMID:29065194; IEP PMID:29571823; IEP PMID:33324197; 4 more
- Casp3 (caspase 3): treatment, IEP PMID:30221701; IEP PMID:33574912
- Creb1 (cAMP responsive element binding protein 1): IDA PMID:36688960 | treatment, IDA PMID:29571823; ISO PMID:37736695
- Gdnf (glial cell derived neurotrophic factor): IEP PMID:34728231; IEP PMID:36688960; ISO PMID:28918204 | treatment, IDA PMID:25251457; IEP PMID:33324197; ISO PMID:29512789
- Hmgb1 (high mobility group box 1): IEP PMID:23078219
- Igf1 (insulin-like growth factor 1): IEP PMID:35317728; ISO PMID:35317728 | treatment, IMP PMID:33574912
- Igfbp7 (insulin-like growth factor binding protein 7): ISO PMID:25543030
- Il1b (interleukin 1 beta): IDA PMID:22959208; IEP PMID:23078219; IEP PMID:33390808 | treatment, IEP PMID:29571823; IEP PMID:30221701
- Il1rn (interleukin 1 receptor antagonist): treatment, ISO PMID:23077050
- Il6 (interleukin 6): IEP PMID:33390808 | treatment, IEP PMID:28684969; IEP PMID:30221701
- Ireb2 (iron responsive element binding protein 2): IEP PMID:23229539
- Mapk1 (mitogen activated protein kinase 1): IDA PMID:36688960 | treatment, ISO PMID:37736695
- Mapk3 (mitogen activated protein kinase 3): IDA PMID:36688960 | treatment, ISO PMID:37736695
- Mir320a (microRNA 320a): ISO PMID:35317728 | treatment, IMP PMID:35317728
- Ngf (nerve growth factor): ISO PMID:30481505 | treatment, IEP PMID:34964700; ISO PMID:29599834; ISO PMID:30481505
- Nr3c1 (nuclear receptor subfamily 3, group C, member 1): IEP PMID:36637480 | treatment, IDA PMID:28086911
- Nr3c2 (nuclear receptor subfamily 3, group C, member 2): IEP PMID:33390808; IMP PMID:33390808
- Ntrk2 (neurotrophic receptor tyrosine kinase 2): treatment, IEP PMID:29065194; ISO PMID:30232930; ISO PMID:32564283
- Pik3cb (phosphatidylinositol-4,5-bisphosphate 3-kinase, catalytic subunit beta): treatment, IEP PMID:30221701
- Tlr2 (toll-like receptor 2): treatment, IEP PMID:28684969; IEP PMID:32300366
- Tlr4 (toll-like receptor 4): treatment, IEP PMID:28684969; IEP PMID:32300366
- Tnf (tumor necrosis factor): IEP PMID:23078219; IEP PMID:33390808 | treatment, IEP PMID:29571823

Disease: Postoperative Cognitive Dysfunction
A short-term decline in cognitive function (especially in memory and thinking) that may last from a few days to a few weeks after major surgery.
Identifier: DOID:9006358
Synonyms: Agitated Emergence; Agitations, Emergence; Anesthesia Emergence Delirium; Emergence Agitation; Emergence Delirium; Emergence Excitement
Parent terms: is a subacute delirium; is a Postoperative Complications
